Glyceric acid 1,3-biphosphate
Homo sapiens, Harmonizome dataset HMDB Metabolites of Enzymes

Link: http://www.hmdb.ca/metabolites/HMDB01270
Set type: metabolite
Association: protein-metabolite associations by manual literature curation
Measurement: association by literature curation

Genes (11):
PGK1, PGK2, BPGM, PGAM4, ACYP2, PGAM2, GAPDHS, ACYP1, GAPDH, PGAM1, PGM2L1
